Desulforapulum autotrophicum HRM2: curated Gene Ontology annotations
Source: UniProt-GOA
Evidence codes: IDA direct assay

racemase and epimerase activity (molecular function, GO:0016854)
- HRM2_12000 (L-Lys-D/L-Arg epimerase): enables, IDA PMID:22392983

peptide metabolic process (biological process, GO:0006518)
- HRM2_12000: involved in, IDA PMID:22392983
